Organism: Caenorhabditis elegans
Source: WormEnrichr library Phenotypes WormBase 2018
Set type: genes associated with a phenotype

Genes (11):
cyb-3, cye-1, dao-5, gpr-1, gpr-2, let-99, lin-5, npp-1, rsa-1, ruvb-2, zyg-11

Set: P1 aster defective early emb WBPhenotype:0001113
